microRNA set: regulation of cardiac neural crest cell migration involved in outflow tract morphogenesis (GO:1905310)
Species: Rattus norvegicus
Database: miEAA, GO Annotations indirect mature

microRNAs (1):
rno-miR-208a-3p
